Organism: Homo sapiens
Source: Harmonizome dataset GeneRIF Biological Term Annotations
Set type: biological term
Association: gene-biological term associations from literature-supported statements describing functions of genes
Measurement: association by literature curation

Genes (15):
DICER1, AGO1, AGO2, TNRC6C, DROSHA, MT-TM, MIR10B, EGFR, PRNP, SELENON, MIR122, TNRC6A, MIR451A, HSP90AA1, TNRC6B

Gene list: argonaute
